GO term: mitochondrial RNA 3'-end processing
Species: Schizosaccharomyces pombe
Database: Gene Ontology annotations
Description: Any process involved in forming the mature 3' end of an RNA molecule transcribed from a mitochondrial genome; occurs in the mitochondrion.
Identifier: GO:0000965
Parent terms: is a mitochondrial RNA processing; is a RNA 3'-end processing
Child terms with annotated genes: mitochondrial mRNA 3'-end processing (2); mitochondrial tRNA 3'-end processing (3)
Aspect: biological process
Evidence codes: IBA biological aspect of ancestor

Genes annotated directly (1):
- rpm2 (ATP-dependent RNA helicase Rpm2): involved in, IBA

Further genes annotated to more specific terms (4):
- cca1 (tRNA nucleotidyltransferase)
- cca2 (ATP/CTP tRNA nucleotidyltransferase)
- rpm1 (3' ssRNA-specific 3'-to-5' exonuclease)
- trz2 (3'-tRNA-processing endonuclease Trz2)
